GO term: L-isoleucine transmembrane transporter activity
Species: Bos taurus
Database: Gene Ontology annotations
Description: Enables the transfer of L-isoleucine from one side of a membrane to the other. L-isoleucine is (2R*,3R*)-2-amino-3-methylpentanoic acid.
Identifier: GO:0015188
Parent terms: is a neutral L-amino acid transmembrane transporter activity; is a L-amino acid transmembrane transporter activity; is a branched-chain amino acid transmembrane transporter activity
Aspect: molecular function
Evidence codes: IEA electronic annotation; ISS sequence or structural similarity

Genes annotated directly (2):
- SLC43A1 (solute carrier family 43 member 1): enables, IEA
- SLC43A2 (solute carrier family 43 member 2): enables, IEA; ISS
